resistance to chemicals: increased (sinefungin)
Saccharomyces cerevisiae S288C, Saccharomyces Genome Database phenotype annotations

Parent terms: is a resistance to chemicals: increased

Genes whose perturbation gives this phenotype (2):
- ABD1 (mRNA (guanine-N7)-methyltransferase): reduction of function, classical genetics, confers sinefungin resistance in a sensitized strain overexpressing SAM3, the high-affinity SAM perm PMID:40682821
- SAM3 (bifunctional polyamine/amino acid permease SAM3): null, classical genetics PMID:17932050; reduction of function, classical genetics PMID:17932050
